Set: CLA4
Species: Saccharomyces cerevisiae
Database: YeastEnrichr library PPI Hubs BioGRID 2018
Set type: interaction partners of the named gene

Genes (90):
- BEM3 (GTPase-activating protein BEM3)
- BOI2 (Boi2p)
- STE11 (mitogen-activated protein kinase kinase kinase STE11)
- CDC12 (septin CDC12)
- PTC1 (type 2C protein phosphatase PTC1)
- SPT7 (SAGA histone acetyltransferase complex subunit SPT7)
- HHT2 (histone H3)
- UBP15 (ubiquitin-specific protease UBP15)
- MSB2 (Msb2p)
- FRT2 (Frt2p)
- YJL070C (metallo-dependent hydrolase superfamily protein)
- SWE1 (tyrosine protein kinase SWE1)
- CDC24 (Rho family guanine nucleotide exchange factor CDC24)
- COG4 (Golgi transport complex subunit COG4)
- HSP82 (Hsp90 family chaperone HSP82)
- HHT1 (histone H3)
- GVP36 (Gvp36p)
- HRB1 (mRNA-binding protein)
- RIM1 (Rim1p)
- UTP11 (rRNA-processing protein UTP11)
- YBR298C-A (uncharacterized protein)
- ABP1 (Abp1p)
- BUD16 (putative pyridoxal kinase BUD16)
- SUT1 (Sut1p)
- ISA2 (Isa2p)
- RPB3 (DNA-directed RNA polymerase II core subunit RPB3)
- RPL4A (60S ribosomal protein uL4 RPL4A)
- RPS2 (40S ribosomal protein uS5 RPS2)
- GCN5 (histone acetyltransferase GCN5)
- GIC2 (Gic2p)
- HEK2 (Hek2p)
- RPL36B (60S ribosomal protein eL36 RPL36B)
- ATG9 (autophagy protein ATG9)
- SGV1 (cyclin-dependent serine/threonine protein kinase SGV1)
- RPL36A (60S ribosomal protein eL36 RPL36A)
- SAS10 (rRNA-processing protein SAS10)
- CDC3 (septin CDC3)
- RSC30 (Rsc30p)
- DHH1 (DExD/H-box ATP-dependent RNA helicase DHH1)
- RSC8 (Rsc8p)
- SPT16 (chromatin-remodeling protein SPT16)
- SKA1 (Ska1p)
- WHI3 (mRNA-binding protein WHI3)
- SLA2 (Sla2p)
- CDC15 (serine/threonine protein kinase CDC15)
- CCR4 (CCR4-NOT core exoribonuclease subunit CCR4)
- RPL7A (60S ribosomal protein uL30 RPL7A)
- RGA1 (GTPase-activating protein RGA1)
- BDF2 (Bdf2p)
- MYO3 (myosin 3)
- UTP5 (Utp5p)
- SPB1 (27S pre-rRNA (guanosine2922-2'-O)-methyltransferase)
- PBP1 (Pbp1p)
- CDC42 (Rho family GTPase CDC42)
- YBR225W (uncharacterized protein)
- FKS1 (1,3-beta-D-glucan synthase)
- ELP2 (Elongator subunit ELP2)
- PRE8 (proteasome core particle subunit alpha 2)
- RNH70 (Rnh70p)
- RGC1 (Rgc1p)
- HHF1 (histone H4)
- CRM1 (exportin CRM1)
- ALY2 (Aly2p)
- SKM1 (putative serine/threonine protein kinase SKM1)
- HHF2 (histone H4)
- BEM1 (phosphatidylinositol-3-phosphate-binding protein BEM1)
- FUS2 (Fus2p)
- GSC2 (1,3-beta-glucan synthase GSC2)
- ISW1 (chromatin-remodeling ATPase ISW1)
- YHB1 (flavohemoglobin)
- CDC10 (septin CDC10)
- EAF6 (Eaf6p)
- SEC23 (GTPase-activating protein SEC23)
- TRM7 (tRNA methyltransferase TRM7)
- RPT5 (proteasome regulatory particle base subunit RPT5)
- ZDS2 (Zds2p)
- SSB2 (Hsp70 family ATPase SSB2)
- RAD53 (serine/threonine/tyrosine protein kinase RAD53)
- DUT1 (bifunctional dITP/dUTP diphosphatase)
- NBP2 (adaptor protein NBP2)
- GBP2 (single-stranded telomeric DNA-binding/mRNA-binding protein)
- VAC17 (Vac17p)
- GIC1 (Gic1p)
- CDC11 (septin CDC11)
- GFA1 (glutamine--fructose-6-phosphate transaminase (isomerizing) GFA1)
- RPP2A (ribosomal protein P2 RPP2A)
- RTT102 (Rtt102p)
- RPL7B (60S ribosomal protein uL30 RPL7B)
- CDC28 (cyclin-dependent serine/threonine-protein kinase CDC28)
- PTA1 (RNA-processing protein PTA1)
